Organism: Nakaseomyces glabratus CBS 138
Source: Gene Ontology annotations
Aspect: biological process
Evidence codes: IEA electronic annotation

Genes annotated directly (1):
- CAGL0J10208g: acts upstream of or within, IEA

GO term: mismatch repair involved in maintenance of fidelity involved in DNA-dependent DNA replication
A mismatch repair process that corrects errors introduced that ensures the accuracy of DNA replication.
Identifier: GO:0070716
Parent terms: is a mismatch repair; part of DNA-templated DNA replication maintenance of fidelity
Child terms with annotated genes: ribonucleotide excision repair (1)
